Organism: Homo sapiens
Source: CellMarker 2.0
Tissue: Heart
Condition: normal

Marker genes (1):
- PECAM1 (platelet and endothelial cell adhesion molecule 1): reported as CD31; experiment (PMID 31399804)

Cell type: Endothelial progenitor cell, Heart
Cell Ontology: CL:0002619
Papers: Mono- and multi-nucleated ventricular cardiomyocytes constitute a transcriptionally homogenous cell population. Basic research in cardiology 2019 (PMID 31399804)
